Antley-Bixler syndrome without disordered steroidogenesis
Danio rerio, Alliance of Genome Resources disease annotations

An Antley-Bixler syndrome that has material basis in heterozygous mutation in a fibroblast growth factor receptor gene, FGFR2, on chromosome 10q26 and is an exclusively skeletal form of Antley-Bixler syndrome.

Identifier: DOID:0081290
Synonyms: ABS2; Antley-Bixler syndrome without genital anomalies or disordered steroidogenesis
Parent terms: is a autosomal dominant disease; is a Antley-Bixler syndrome
Evidence codes: IEA electronic annotation

Associated genes (1):
- fgfr2 (fibroblast growth factor receptor 2): implicated via orthology, IEA based on FGFR2 (Hsa)
